# L-cysteine desulfurase complex

Organism: Canis lupus familiaris
Source: Gene Ontology annotations
Aspect: cellular component
Evidence codes: IBA biological aspect of ancestor; IEA electronic annotation

A protein complex capable of cysteine desulfurase activity decomposing L-cysteine to L-alanine and sulfur. It belongs to a ubiquitous family of pyridoxal 5-phosphate (PLP)-dependent enzymes.

Genes annotated directly (1):
- LYRM4 (LYR motif containing 4): part of, IBA; IEA

Further genes annotated to more specific terms (2):
ISCU NFS1

Identifier: GO:1990221
Parent terms: is a sulfurtransferase complex
Child terms with annotated genes: mitochondrial [2Fe-2S] assembly complex (3)
